catalytic activity
Mus musculus, miEAA, miRPathDB GO Molecular function mature

microRNAs (4):
mmu-miR-1905, mmu-miR-1960, mmu-miR-501-5p, mmu-miR-540-5p
